Organism: Homo sapiens
Source: EHMN, ConsensusPathDB

Genes (36):
- AHCYL1 (adenosylhomocysteinase like 1)
- CBS (cystathionine beta-synthase)
- FMO1 (flavin containing dimethylaniline monoxygenase 1)
- FMO2 (flavin containing dimethylaniline monoxygenase 2)
- FMO3 (flavin containing dimethylaniline monoxygenase 3)
- FMO4 (flavin containing dimethylaniline monoxygenase 4)
- FMO5 (flavin containing dimethylaniline monoxygenase 5)
- FMO6P (flavin containing dimethylaniline monoxygenase 6, pseudogene)
- LOC102724560 (cystathionine beta-synthase like)
- MAT2A (methionine adenosyltransferase 2A)
- MAT2B (methionine adenosyltransferase 2 non-catalytic beta subunit)
- NUP107 (nucleoporin 107)
- NUP133 (nucleoporin 133)
- NUP153 (nucleoporin 153)
- NUP155 (nucleoporin 155)
- NUP160 (nucleoporin 160)
- NUP188 (nucleoporin 188)
- NUP205 (nucleoporin 205)
- NUP210 (nucleoporin 210)
- NUP210L (nucleoporin 210 like)
- NUP214 (nucleoporin 214)
- NUP35 (nucleoporin 35)
- NUP37 (nucleoporin 37)
- NUP42 (nucleoporin 42)
- NUP43 (nucleoporin 43)
- NUP50 (nucleoporin 50)
- NUP54 (nucleoporin 54)
- NUP58 (nucleoporin 58)
- NUP62 (nucleoporin 62)
- NUP62CL (nucleoporin 62 C-terminal like)
- NUP85 (nucleoporin 85)
- NUP88 (nucleoporin 88)
- NUP93 (nucleoporin 93)
- NUP98 (nucleoporin 98 and 96 precursor)
- RANBP2 (RAN binding protein 2)
- SLC13A1 (solute carrier family 13 member 1)

Pathway: Selenoamino acid metabolism
